Organism: Macaca mulatta
Source: Gene Ontology annotations
Aspect: molecular function
Evidence codes: IEA electronic annotation

Genes annotated directly (3):
- ADARB2 (adenosine deaminase RNA specific B2 (inactive)): enables, IEA
- IFIT1 (interferon induced protein with tetratricopeptide repeats 1): enables, IEA
- STAT3 (signal transducer and activator of transcription 3): enables, IEA

GO term: RNA sequestering activity
Binding to a specific RNA molecule to prevent it from interacting with other partners or to inhibit its localization to the area of the cell or complex where it is active.
Identifier: GO:0140610
Parent terms: is a molecular sequestering activity
